Organism: Gallus gallus
Source: Gene Ontology annotations
Aspect: biological process
Evidence codes: IBA biological aspect of ancestor; IEA electronic annotation

Genes annotated directly (2):
- DARS2: involved in, IBA
- DARS: involved in, IEA

GO term: aspartyl-tRNA aminoacylation
The process of coupling aspartate to aspartyl-tRNA, catalyzed by aspartyl-tRNA synthetase. The aspartyl-tRNA synthetase is a class-II synthetase. The activated amino acid is transferred to the 3'-OH group of an aspartic acid accetping tRNA.
Identifier: GO:0006422
Parent terms: is a tRNA aminoacylation for protein translation
